Phenotype: increased cardiac muscle calcium level
Species: Rattus norvegicus
Database: Rat Genome Database, Mammalian Phenotype annotations
Description: increase in the amount of calcium in the heart muscle
Identifier: MP:0021140
Synonyms: increased cardiac muscle cell calcium level; increased cardiac myocyte calcium level; increased cardiomyocyte calcium level; increased heart muscle cell calcium level
Parent terms: is a increased calcium level; is a abnormal cardiac muscle calcium level

Genes whose perturbation gives this phenotype (1):
- Myh7b (myosin heavy chain 7B): PMID:32207065
